Disease: orofacial cleft 15
Species: Homo sapiens
Database: Rat Genome Database disease ontology annotations
Description: An orofacial cleft that has material basis in mutation in the DLX4 gene on chromosome 17q21.
Identifier: DOID:0080408
Synonyms: DLX4-RELATED CONDITION; OFC15
Parent terms: is a orofacial cleft
Evidence codes: IAGP association of genotype and phenotype

Genes annotated directly (1):
- DLX4 (distal-less homeobox 4): IAGP from ClinVar; IAGP from OMIM; IAGP from ClinVar PMID:25741868; 1 more
